Organism: Homo sapiens
Source: Harmonizome dataset Phosphosite Textmining Biological Term Annotations
Set type: biological term
Association: protein-biological term associations by occurrence of biological term in abstracts of publications describing phosphosite on protein
Measurement: association by text-mining

Genes (299):
PPARG, CDK1, GUK1, ESR1, MAP3K5, RDX, NFE2L2, ITPR1, TCP1, NFATC4, HDAC5, BAD, NBN, CLDN1, FYN, CENPA, CEACAM1, ARHGEF1, BMX, HSPA1A, STAT5A, ACACB, SOD2, YY1, EEF2,
CREB1, ENOSF1, ULK1, PIN1, SRC, WWOX, TP73, MCL1, NOS3, MAPK3, NR1I2, ELK1, SMAD3, CDK10, LYN, PAK1, TXN, MARCKS, MYL12B, ERN1, ATIC, MAPK9, DCTN1, ENPP1, PRKACA,
LGALS3, EZR, NR3C1, RXRA, XIAP, KNG1, CARD9, GSTP1, HSPB1, BCAR1, DUT, SPHK1, LIPE, ATM, GBF1, TGFBR1, APPL1, MYD88, NR5A2, SIAH2, KCNK2, GSK3A, MVP, ABCB1, GATA2,
SMC3, CARM1, MSN, TRIP6, EIF4B, JAK2, EIF4E, H2AX, CDK5R1, BRIP1, PDHA1, PTPN11, FLT3, MAP3K11, PTK2, CRKL, NPM1, CDK2, DPYSL3, CTTN, PPARGC1A, MYB, CLK2, TOP2A, PHF8,
MTOR, CHEK2, RRM2B, BIK, INSR, CHEK1, STAT5B, OCLN, CALD1, GSK3B, SSTR2, HNRNPA1, SGK1, CACNA1B, TSC2, PRKCA, MITF, MET, CDCA5, PDPK1, PCYT1A, BCL2L11, BRCA1, AKT1S1, DRD4,
PRKCZ, PTK2B, MDM4, FOXO1, MAP2K4, HSP90AB1, PARD3, DEPTOR, NCOA3, FLNA, RALBP1, AKT1, CASP7, RHOA, SPTLC1, H3C1, CDKN1B, MYCN, DAG1, RIGI, PRKCE, SMPD1, IGF1R, PAH, NOTCH1,
CHUK, DDX5, IKBKB, STAT2, CDCP1, PRKAA2, PLCG1, PA2G4, STAT3, BIRC5, KCNB1, DPYSL2, GCH1, TBC1D4, MAPT, CDK5, SHC1, VASP, SAMHD1, CRHR1, AKT2, IRF7, SYK, PRKCI, CASP6,
PXN, AATF, PRKDC, TP63, EP300, EIF2AK3, POLR2A, STAT1, STK4, SMAD2, KIT, SREBF1, YES1, KRT17, ESR2, ABCG2, EIF2AK2, RPS6, PPP2CA, RASSF1, YAP1, ACIN1, STAT6, EIF2S1, IP6K2,
JUN, MAPK14, IRF8, ZFHX3, IRS2, RPS6KA1, ERBB3, ITGB4, CTNNB1, CDKN1A, SIK1, RAD51, MYL9, KAT7, MKNK1, PRKCD, LCP1, CDC25C, KCNJ11, TWIST1, RELA, YBX1, EIF4EBP1, RPS6KB1, MDM2,
ATXN1, RARA, ATP5F1B, PRKD1, RB1, MAPK8, PKN1, PRKAA1, RPA2, RAD9A, FANCD2, CRTC2, LEPR, FAS, KCNA2, ORC2, CAV1, PRKCQ, ABCC1, LAT, SPRY2, PNPT1, TOP1, ABL1, TP53,
OPRM1, HSPB6, GLI1, MYC, GJA1, PTEN, LIMA1, FOXO3, URI1, ERBB2, NFKBIA, BRCA2, TLR4, PPARA, SLC9A1, CLDN5, PRPF19, CCNE1, ACACA, EIF4G1, EGFR, APAF1, HDAC2, CLDN16, FOXO4,
RAF1, TSC1, MAPK1, ABCA1, ARRB1, PTPN1, RET, HSF1, CLDN2, PPP1R12A, FBXW8, SRSF5, PEA15, IRS1, CFLAR, AGAP2, PSMC5, GYS1, HTRA2, BCL2, CACYBP, DNM1L, CBL, PGRMC1

Set: resistance
